Gene set: ChIP_GLI1_17442700
Species: Homo sapiens
Database: Harmonizome dataset ESCAPE Omics Signatures of Genes and Proteins for Stem Cells
Study: PMID:17442700
Set type: PubMedID
Association: gene-PubMedID associations by PubMedID of publication reporting gene signature
Measurement: association by data aggregation

Genes (63):
ACKR1, ADAM12, ADAMTSL1, ASIC2, ASTN2, BNC2, BRINP3, C6, CBFA2T2, CDH7, CDH8, CDK14, CFTR, CSNK1G3, DCBLD1, EFL1, ENOX1, ERC2, FAM3C, FHIT, FHL1, GOPC, GPC3, GRIPAP1, GZMB,
HHIP, HMGN5, HS6ST2, HUWE1, IL6R, KCND3, LAMP3, MMUT, NCAM1, NKX2-3, NME6, NPAS3, NT5C1B, NTNG2, PABPC5, PDE4B, PHF21A, PIGT, PITPNB, PLEKHB1, PRKAG1, PRKCE, PRKN, RAD51B, RAI14,
RGMA, ROBO2, ROR1, SLC10A2, SLC16A4, SLC39A10, TENM2, TERF1, TRPS1, UBE2DNL, UNC5D, UTRN, ZSWIM2
